# Punctate palmoplantar hyperkeratosis

Organism: Homo sapiens
Source: Human Phenotype Ontology gene annotations

Genes with this phenotype in their diseases (6):
- AAGAB (alpha and gamma adaptin binding protein): palmoplantar keratoderma, punctate type 1A (OMIM:148600, 3/3)
- ENPP1 (ectonucleotide pyrophosphatase/phosphodiesterase 1): hypopigmentation-punctate palmoplantar keratoderma syndrome (OMIM:615522, 8/8)
- CAST (calpastatin): peeling skin-leukonuchia-acral punctate keratoses-cheilitis-knuckle pads syndrome (OMIM:616295, 2/4)
- KRT5 (keratin 5): epidermolysis bullosa simplex 2F, with mottled pigmentation (OMIM:131960)
- ATP2A2 (ATPase sarcoplasmic/endoplasmic reticulum Ca2+ transporting 2): acrokeratosis verruciformis (OMIM:101900); Acrokeratosis verruciformis of Hopf (ORPHA:79151, frequent)
- KRT14 (keratin 14): Naegeli-Franceschetti-Jadassohn syndrome (ORPHA:69087, occasional)

Identifier: HP:0007530
Parent terms: is a Palmoplantar hyperkeratosis
